# episodic kinesigenic dyskinesia

Organism: Homo sapiens
Source: GenCC gene-disease validity submissions

Genes (2):
- KCNJ10 (potassium inwardly rectifying channel subfamily J member 10): supportive (autosomal dominant, Orphanet) PMID:38979912
- TMEM151A (transmembrane protein 151A): strong (autosomal dominant, PanelApp Australia) PMID:34518509 PMID:34820915

Identifier: MONDO:0044202
